Organism: Rattus norvegicus
Source: Gene Ontology annotations
Aspect: biological process
Evidence codes: IBA biological aspect of ancestor; IDA direct assay; IEA electronic annotation; ISO sequence orthology; ISS sequence or structural similarity

Genes annotated directly (15):
- Hspd1 (heat shock protein family D (Hsp60) member 1): acts upstream of or within, ISO | involved in, IBA; IEA; ISO
- Cd14 (CD14 molecule): involved in, ISS; IEA; ISO
- F2rl1 (F2R like trypsin receptor 1): involved in, ISS; IEA; ISO
- Tnfsf9 (TNF superfamily member 9): involved in, IDA PMID:19187795
- Il12a (interleukin 12A): acts upstream of or within, ISO | involved in, ISO
- Abl1 (ABL proto-oncogene 1, non-receptor tyrosine kinase): acts upstream of or within, ISO | involved in, IEA
- Il18 (interleukin 18): acts upstream of or within, ISO | involved in, ISS; ISO
- Il12b (interleukin 12B): acts upstream of or within, ISO | involved in, IEA; ISO
- Fadd (Fas associated via death domain): involved in, ISS; IEA; ISO
- Abl2 (ABL proto-oncogene 2, non-receptor tyrosine kinase): acts upstream of or within, ISO | involved in, IEA
- Slc7a5 (solute carrier family 7 member 5): acts upstream of, ISO
- Il18r1 (interleukin 18 receptor 1): acts upstream of or within, ISO | involved in, IBA; IEA; ISO
- ENSRNOG00000065699: involved in, IBA
- Hspd1l1 (heat shock protein family D (Hsp60) member 1 like 1): involved in, IBA
- Cd40lg (CD40 ligand): involved in, IDA PMID:18262271

Genes annotated directly: involved in, IEA; ISO (16):
- Il23a (interleukin 23 subunit alpha)
- Tlr9 (toll-like receptor 9)
- Il27 (interleukin 27)
- Tlr7 (toll-like receptor 7)
- Pycard (PYD and CARD domain containing)
- Isl1 (ISL LIM homeobox 1)
- Il12rb2 (interleukin 12 receptor subunit beta 2)
- Cd2 (Cd2 molecule)
- Isg15 (ISG15 ubiquitin-like modifier)
- Slamf1 (signaling lymphocytic activation molecule family member 1)
- Tnfsf4 (TNF superfamily member 4)
- RT1-Ha (RT1 class II, locus Ha)
- Txk (TXK tyrosine kinase)
- Cd160 (CD160 molecule)
- Crtam (cytotoxic and regulatory T cell molecule)
- Zfpm1 (zinc finger protein, multitype 1)

Genes annotated directly: acts upstream of or within, ISO (22):
- Bcl3 (BCL3, transcription coactivator)
- Carmil2 (capping protein regulator and myosin 1 linker 2)
- Cd1d1 (CD1d1 molecule)
- Cd226 (CD226 molecule)
- Cd3e (CD3 epsilon subunit of T-cell receptor complex)
- Flt3 (Fms related receptor tyrosine kinase 3)
- Hras (HRas proto-oncogene, GTPase)
- Ifnar1 (interferon alpha and beta receptor subunit 1)
- Il2 (interleukin 2)
- Il21 (interleukin 21)
- Il27ra (interleukin 27 receptor subunit alpha)
- Irf8 (interferon regulatory factor 8)
- Klrk1 (killer cell lectin like receptor K1)
- Lta (lymphotoxin alpha)
- Mir155 (microRNA 155)
- Mir21 (microRNA 21)
- Nras (NRAS proto-oncogene, GTPase)
- Ripk2 (receptor-interacting serine-threonine kinase 2)
- Sash3 (SAM and SH3 domain containing 3)
- Slc11a1 (solute carrier family 11 member 1)
- Tnf (tumor necrosis factor)
- Tnfrsf13c (TNF receptor superfamily member 13C)

Genes annotated directly: involved in, ISO (23):
- App (amyloid beta precursor protein)
- Arid5a (AT-rich interaction domain 5A)
- Cd276 (Cd276 molecule)
- Clec7a (C-type lectin domain containing 7A)
- Cyrib (CYFIP related Rac1 interactor B)
- Fzd5 (frizzled class receptor 5)
- Havcr2 (hepatitis A virus cellular receptor 2)
- Ifnl1 (interferon, lambda 1)
- Il12rb1 (interleukin 12 receptor subunit beta 1)
- Il23r (interleukin 23 receptor)
- Lgals5 (galectin 5)
- Pde4b (phosphodiesterase 4B)
- Pde4d (phosphodiesterase 4D)
- Ptpn22 (protein tyrosine phosphatase, non-receptor type 22)
- RT1-CE16 (RT1 class I, locus CE16)
- Runx1 (RUNX family transcription factor 1)
- Scrib (scribble planar cell polarity protein)
- Slamf6 (SLAM family member 6)
- Ticam2 (TIR domain containing adaptor molecule 2)
- Tlr3 (toll-like receptor 3)
- Tlr4 (toll-like receptor 4)
- Tlr8 (toll-like receptor 8)
- Wnt5a (Wnt family member 5A)

Genes annotated directly: involved in, ISS; ISO (5):
- Ccr2 (C-C motif chemokine receptor 2)
- Cebpg (CCAAT/enhancer binding protein gamma)
- Il1b (interleukin 1 beta)
- Il1r1 (interleukin 1 receptor type 1)
- Zp3 (zona pellucida glycoprotein 3)

GO term: positive regulation of type II interferon production
Any process that activates or increases the frequency, rate, or extent of interferon-gamma production. Interferon-gamma is also known as type II interferon.
Identifier: GO:0032729
Synonyms: positive regulation of interferon-gamma production; up regulation of interferon-gamma production; up-regulation of interferon-gamma production; upregulation of interferon-gamma production
Parent terms: is a positive regulation of cytokine production; is a regulation of type II interferon production
Regulates: positively regulates type II interferon production
